# hereditary spastic paraplegia 80

Organism: Xenopus tropicalis
Source: Alliance of Genome Resources disease annotations
Evidence codes: IEA electronic annotation

A hereditary spastic paraplegia characterized by juvenile-onset of progressive spasticity and hyperreflexia affecting mainly the lower limbs that has material basis in heterozygous mutation in the UBAP1 gene on chromosome 9p13.3.

Associated genes (1):
- ubap1 (ubiquitin associated protein 1): implicated via orthology, IEA based on UBAP1 (Hsa), Ubap1 (Mmu)

Identifier: DOID:0112341
Synonyms: autosomal dominant spastic paraplegia 80; SPG80; UBAP1-related condition
Parent terms: is a autosomal dominant disease; is a hereditary spastic paraplegia
